Organism: Homo sapiens
Source: Rat Genome Database disease ontology annotations
Evidence codes: ISO sequence orthology

Genes annotated directly (1):
- RGS2 (regulator of G protein signaling 2): ISO PMID:18372098

Disease: female stress incontinence
Identifier: DOID:724
Synonyms: female urinary stress incontinence
Parent terms: is a bladder disease; is a Urinary Incontinence, Stress
